Organism: Homo sapiens
Source: Harmonizome dataset GO Biological Process Annotations 2023
Set type: biological process
Association: gene-biological process associations from curated gene annotations
Measurement: association by literature curation

Genes (55):
- ABL1 (ABL proto-oncogene 1, non-receptor tyrosine kinase)
- ACTG1 (actin gamma 1)
- ACVRL1 (activin A receptor like type 1)
- APOD (apolipoprotein D)
- ARHGAP6 (Rho GTPase activating protein 6)
- BCAS3 (BCAS3 microtubule associated cell migration factor)
- CAMSAP3 (calmodulin regulated spectrin associated protein family member 3)
- CLASP1 (cytoplasmic linker associated protein 1)
- CLASP2 (cytoplasmic linker associated protein 2)
- COL16A1 (collagen type XVI alpha 1 chain)
- CORO1C (coronin 1C)
- DAPK3 (death associated protein kinase 3)
- DMTN (dematin actin binding protein)
- DUSP22 (dual specificity phosphatase 22)
- DUSP3 (dual specificity phosphatase 3)
- DYNLL1 (dynein light chain LC8-type 1)
- EFNA5 (ephrin A5)
- EPHA3 (EPH receptor A3)
- FAM107A (family with sequence similarity 107 member A)
- FERMT2 (FERM domain containing kindlin 2)
- FYN (FYN proto-oncogene, Src family tyrosine kinase)
- GPM6B (glycoprotein M6B)
- ITGB1BP1 (integrin subunit beta 1 binding protein 1)
- KDR (kinase insert domain receptor)
- LDB1 (LIM domain binding 1)
- LIMCH1 (LIM and calponin homology domains 1)
- LIMS1 (LIM zinc finger domain containing 1)
- MACF1 (microtubule actin crosslinking factor 1)
- MAP4K4 (mitogen-activated protein kinase kinase kinase kinase 4)
- MYOC (myocilin)
- NELL1 (neural EGFL like 1)
- NRG1 (neuregulin 1)
- PEAK1 (pseudopodium enriched atypical kinase 1)
- PHLDB2 (pleckstrin homology like domain family B member 2)
- PPM1F (protein phosphatase, Mg2+/Mn2+ dependent 1F)
- PTEN (phosphatase and tensin homolog)
- PTK2 (protein tyrosine kinase 2)
- PTPRA (protein tyrosine phosphatase receptor type A)
- PTPRJ (protein tyrosine phosphatase receptor type J)
- RAC1 (Rac family small GTPase 1)
- RCC2 (regulator of chromosome condensation 2)
- RHOA (ras homolog family member A)
- ROCK1 (Rho associated coiled-coil containing protein kinase 1)
- ROCK2 (Rho associated coiled-coil containing protein kinase 2)
- S100A10 (S100 calcium binding protein A10)
- SFRP1 (secreted frizzled related protein 1)
- SLC9A1 (solute carrier family 9 member A1)
- SRC (SRC proto-oncogene, non-receptor tyrosine kinase)
- TEK (TEK receptor tyrosine kinase)
- THBS1 (thrombospondin 1)
- THY1 (Thy-1 cell surface antigen)
- TLN1 (talin 1)
- TSC1 (TSC complex subunit 1)
- VCL (vinculin)
- VEGFA (vascular endothelial growth factor A)

Gene set: regulation of focal adhesion assembly
Any process that modulates the frequency, rate or extent of focal adhesion formation, the establishment and maturation of focal adhesions. (Gene Ontology, GO_0051893)
Link: http://amigo.geneontology.org/amigo/term/GO_0051893
